COQ10A (Homo sapiens): relations recorded in curated interaction databases

COQ10A interacts with ECH1 (BioGRID) [PMID 27499296]; PMPCA (BioGRID) [PMID 27499296]; PMPCB (BioGRID) [PMID 27499296].